Organism: Homo sapiens
Source: Enrichr library GeDiPNet 2023
Set type: genes associated with a disease
Resource: http://gedipnet.bicnirrh.res.in/

Genes (14):
- MFSD8 (major facilitator superfamily domain containing 8)
- CLN3 (CLN3 lysosomal/endosomal transmembrane protein, battenin)
- PPT1 (palmitoyl-protein thioesterase 1)
- KCTD7 (potassium channel tetramerization domain containing 7)
- ARSG (arylsulfatase G)
- CLN6 (CLN6 transmembrane ER protein)
- CTSF (cathepsin F)
- FBXL3 (F-box and leucine rich repeat protein 3)
- CLN8 (CLN8 transmembrane ER and ERGIC protein)
- CLN5 (CLN5 lysosomal BMP synthase)
- DNAJC5 (DnaJ heat shock protein family (Hsp40) member C5)
- TPP1 (tripeptidyl peptidase 1)
- ATP13A2 (ATPase cation transporting 13A2)
- GRN (granulin precursor)

Gene set: Neuronal Ceroid Lipofuscinosis
